# Oxidoreductase complex

Organism: Homo sapiens
Source: Enrichr library Jensen COMPARTMENTS
Set type: proteins located in a subcellular compartment
Resource: http://compartments.jensenlab.org/

Genes (101):
- BCKDHA (branched chain keto acid dehydrogenase E1 subunit alpha)
- BCKDHB (branched chain keto acid dehydrogenase E1 subunit beta)
- BCKDK (branched chain keto acid dehydrogenase kinase)
- BCS1L (BCS1 ubiquinol-cytochrome c reductase complex chaperone)
- CBR4 (carbonyl reductase 4)
- COXFA4 (cytochrome c oxidase associated subunit FA4)
- CYBA (cytochrome b-245 alpha chain)
- CYBB (cytochrome b-245 beta chain)
- CYC1 (cytochrome c1)
- DBT (dihydrolipoamide branched chain transacylase E2)
- DHTKD1 (dehydrogenase E1 and transketolase domain containing 1)
- DLAT (dihydrolipoamide S-acetyltransferase)
- DLD (dihydrolipoamide dehydrogenase)
- DLST (dihydrolipoamide S-succinyltransferase)
- FOXRED1 (FAD dependent oxidoreductase domain containing 1)
- GCSH (glycine cleavage system protein H)
- GLDC (glycine decarboxylase)
- GMPR (guanosine monophosphate reductase)
- GMPR2 (guanosine monophosphate reductase 2)
- GPD1 (glycerol-3-phosphate dehydrogenase 1)
- GPD1L (glycerol-3-phosphate dehydrogenase 1 like)
- GPD2 (glycerol-3-phosphate dehydrogenase 2)
- KGD4 (alpha-ketoglutarate dehydrogenase subunit 4)
- MT-CYB (mitochondrially encoded cytochrome b)
- MT-ND1 (mitochondrially encoded NADH dehydrogenase 1)
- MT-ND2 (mitochondrially encoded NADH dehydrogenase 2)
- MT-ND3 (mitochondrially encoded NADH dehydrogenase 3)
- MT-ND4 (mitochondrially encoded NADH dehydrogenase 4)
- MT-ND4L (mitochondrially encoded NADH 4L dehydrogenase)
- MT-ND5 (mitochondrially encoded NADH dehydrogenase 5)
- NCF1 (neutrophil cytosolic factor 1)
- NCF2 (neutrophil cytosolic factor 2)
- NCF4 (neutrophil cytosolic factor 4)
- NDUA7
- NDUFA1 (NADH:ubiquinone oxidoreductase subunit A1)
- NDUFA10 (NADH:ubiquinone oxidoreductase subunit A10)
- NDUFA11 (NADH:ubiquinone oxidoreductase subunit A11)
- NDUFA12 (NADH:ubiquinone oxidoreductase subunit A12)
- NDUFA13 (NADH:ubiquinone oxidoreductase subunit A13)
- NDUFA2 (NADH:ubiquinone oxidoreductase subunit A2)
- NDUFA3 (NADH:ubiquinone oxidoreductase subunit A3)
- NDUFA5 (NADH:ubiquinone oxidoreductase subunit A5)
- NDUFA6 (NADH:ubiquinone oxidoreductase subunit A6)
- NDUFA7 (NADH:ubiquinone oxidoreductase subunit A7)
- NDUFA8 (NADH:ubiquinone oxidoreductase subunit A8)
- NDUFA9 (NADH:ubiquinone oxidoreductase subunit A9)
- NDUFAF1 (NADH:ubiquinone oxidoreductase complex assembly factor 1)
- NDUFB1 (NADH:ubiquinone oxidoreductase subunit B1)
- NDUFB10 (NADH:ubiquinone oxidoreductase subunit B10)
- NDUFB11 (NADH:ubiquinone oxidoreductase subunit B11)
- NDUFB2 (NADH:ubiquinone oxidoreductase subunit B2)
- NDUFB3 (NADH:ubiquinone oxidoreductase subunit B3)
- NDUFB4 (NADH:ubiquinone oxidoreductase subunit B4)
- NDUFB5 (NADH:ubiquinone oxidoreductase subunit B5)
- NDUFB6 (NADH:ubiquinone oxidoreductase subunit B6)
- NDUFB7 (NADH:ubiquinone oxidoreductase subunit B7)
- NDUFB8 (NADH:ubiquinone oxidoreductase subunit B8)
- NDUFB9 (NADH:ubiquinone oxidoreductase subunit B9)
- NDUFC1 (NADH:ubiquinone oxidoreductase subunit C1)
- NDUFC2 (NADH:ubiquinone oxidoreductase subunit C2)
- NDUFS1 (NADH:ubiquinone oxidoreductase core subunit S1)
- NDUFS2 (NADH:ubiquinone oxidoreductase core subunit S2)
- NDUFS3 (NADH:ubiquinone oxidoreductase core subunit S3)
- NDUFS4 (NADH:ubiquinone oxidoreductase subunit S4)
- NDUFS5 (NADH:ubiquinone oxidoreductase subunit S5)
- NDUFS6 (NADH:ubiquinone oxidoreductase subunit S6)
- NDUFS7 (NADH:ubiquinone oxidoreductase core subunit S7)
- NDUFS8 (NADH:ubiquinone oxidoreductase core subunit S8)
- NDUFV1 (NADH:ubiquinone oxidoreductase core subunit V1)
- NDUFV2 (NADH:ubiquinone oxidoreductase core subunit V2)
- NDUFV3 (NADH:ubiquinone oxidoreductase subunit V3)
- NOX1 (NADPH oxidase 1)
- NOX3 (NADPH oxidase 3)
- NOX4 (NADPH oxidase 4)
- NOXA1 (NADPH oxidase activator 1)
- NOXO1 (NADPH oxidase organizer 1)
- OGDH (oxoglutarate dehydrogenase)
- OGDHL (oxoglutarate dehydrogenase L)
- P4HA1 (prolyl 4-hydroxylase subunit alpha 1)
- P4HB (prolyl 4-hydroxylase subunit beta)
- PDHA1 (pyruvate dehydrogenase E1 subunit alpha 1)
- PDHA2 (pyruvate dehydrogenase E1 subunit alpha 2)
- PDHB (pyruvate dehydrogenase E1 subunit beta)
- PDHX (pyruvate dehydrogenase complex component X)
- PDK1 (pyruvate dehydrogenase kinase 1)
- PDK2 (pyruvate dehydrogenase kinase 2)
- PMPCB (peptidase, mitochondrial processing subunit beta)
- RRM1 (ribonucleotide reductase catalytic subunit M1)
- RRM2 (ribonucleotide reductase regulatory subunit M2)
- RRM2B (ribonucleotide reductase regulatory TP53 inducible subunit M2B)
- SDHA (succinate dehydrogenase complex flavoprotein subunit A)
- SDHB (succinate dehydrogenase complex iron sulfur subunit B)
- SDHC (succinate dehydrogenase complex subunit C)
- SDHD (succinate dehydrogenase complex subunit D)
- UQCR10 (ubiquinol-cytochrome c reductase, complex III subunit X)
- UQCRB (ubiquinol-cytochrome c reductase binding protein)
- UQCRC1 (ubiquinol-cytochrome c reductase core protein 1)
- UQCRC2 (ubiquinol-cytochrome c reductase core protein 2)
- UQCRFS1 (ubiquinol-cytochrome c reductase, Rieske iron-sulfur polypeptide 1)
- UQCRQ (ubiquinol-cytochrome c reductase complex III subunit VII)
- WDR93 (WD repeat domain 93)
